# tetrahydrofolate biosynthetic process

Organism: Macaca mulatta
Source: Gene Ontology annotations
Aspect: biological process
Evidence codes: IBA biological aspect of ancestor; IEA electronic annotation

The chemical reactions and pathways resulting in the formation of tetrahydrofolate, 5,6,7,8-tetrahydrofolic acid, a folate derivative bearing additional hydrogens on the pterin group.

Genes annotated directly (2):
- DHFR (dihydrofolate reductase): involved in, IEA; IBA
- F6SNN4: involved in, IBA; IEA

Genes annotated directly: involved in, IEA (4):
DHFR2, FOLR1, GCH1, SLC46A1

Further genes annotated to more specific terms (10):
MTHFR, MTHFD1L, ALDH1L1, MTHFD2, MTHFD2L, SHMT1, TYMS, SHMT2, MTHFS, MTHFD1

Identifier: GO:0046654
Synonyms: tetrahydrofolate anabolism; tetrahydrofolate biosynthesis; tetrahydrofolate formation; tetrahydrofolate synthesis
Parent terms: is a folic acid-containing compound biosynthetic process; is a tetrahydrofolate metabolic process
Child terms with annotated genes: 10-formyltetrahydrofolate biosynthetic process (2); tetrahydrofolate interconversion (10)
